Organism: Rattus norvegicus
Source: miEAA, GO Annotations mature

microRNAs (2):
- rno-miR-132-3p
- rno-miR-132-5p

microRNA set: positive regulation of vascular endothelial growth factor production (GO:0010575)
